TUT1
Homo sapiens, Enrichr library Enrichr Submissions TF-Gene Coocurrence

Set type: genes that most often occur with a transcription factor in gene lists submitted by users
Resource: http://amp.pharm.mssm.edu/Enrichr

Genes (299):
HMGA1, DHX8, FLNA, ILF3, HSPA8, WEE1, FOS, CCDC86, NUCLEOLIN, CCNA2, NOP56, MEPCE, LONP1, WNK1, SRSF1, SLC7A5, SLC3A2, ZFP36L1, DUSP6, GPATCH4, KIF11, MRPL41, PPAN, EEF2, GAPDH,
PELP1, SLC1A5, TRMT61A, ID3, MYC, CCNL1, SSRP1, MCM5, SNRNP70, TUBB, SBDS, PRPF38B, PRPF3, EIF4G1, EIF4A1, POLR2D, PSMD3, SARS1, PPP1R15A, SRCAP, PRKCSH, KLF6, TRAF4, SLC2A1, BOP1,
RBM14, MARS1, H1-2, MRPS7, RRS1, DUSP5, BHLHE40, EIF3D, PSMA7, JUNB, PDPK1, TBL3, HCFC1, PPRC1, GPI, DDOST, EEF1G, TOMM40, UBR4, DYNC1H1, EIF3G, DDX54, CSTB, CDC20, ATP1A1,
RPS5, TRIB1, PRPF8, HOOK2, SNAPC4, CHD4, GRWD1, MTHFD1, PKN1, RPS2, NCOA3, PRG2, SF3B2, PABPN1, FEM1C, RRP12, LMNA, WDR74, DNPEP, NUDC, ATXN2L, CHD6, KMT2B, DHX15, POLA2,
DDX20, GADD45A, ISG20L2, TAF6L, MTA2, DDX21, ABCF1, FARSA, U2AF2, NFKBIA, FEN1, NOLC1, RANGAP1, HES1, SF1, PRNP, GNL3, LUC7L3, PITRM1, POLR1B, TRAF3, PCBP1, MCL1, CCND1, MELTF,
PLK1, CSTF3, GARS1, INCENP, PIGU, USP36, RPLP0, VEGFA, CTDSP2, SFPQ, RCC1, HOOK1, CHAF1A, FASN, FKBP5, PDCD11, TIMELESS, JUN, IER5, MDC1, MRPS12, PKM, MAT2A, NAPSA, PRPF19,
SRSF7, UPF1, POLR2A, ACTB, HHAT, FANCA, CDT1, LRIG1, IRF2BP2, NCAPD2, SF3B3, STIP1, NOL6, GTPBP4, DDX56, IMPDH2, HSPA9, XAB2, IER3, NR5A1, ARID1A, SRM, BRD2, CDKN1A, TRIM28,
YARS1, CLUH, ZMYND8, MLF2, TIMM10, AARS1, WDR46, EIF6, UTP4, HSP90AB1, NIBAN2, VCP, VIM, ELAC2, POPDC1, PARP1, KHSRP, NOP58, GADD45B, MCM7, PRMT1, CAD, EHD1, CTPS1, ITM2C,
YRDC, HNRNPL, AHNAK, NUMA1, B3GNT2, ADM, H2AX, CIRBP, NOP2, S100A10, ELL, NOP14, CTDP1, RRM2, HNRNPU, PXDN, MCM3, ARID5B, AURKB, SETD1A, IARS1, PABPC1, MCM6, TINAGL1, FLNB,
GEMIN5, EIF1, SRRT, EIF4A3, SNRPB, RRP9, NXF1, PWP2, FBF1, ZFP36, POLD2, IRS2, DUSP1, MKNK2, AKAP8L, GDF15, EPRS1, INTS5, COLEC11, UBTF, TSR1, GLUL, CHEK2, HYOU1, ALDOA,
WDR75, CELSR1, SGK1, EIF3A, FTSJ3, MCM2, PTBP1, DNMT1, ABCB1, TCF3, BYSL, CHERP, SMIM29, DDR2, ACTN1, LARS1, RPS9, DDIT4, EIF3B, PTP4A3, NAT10, IVNS1ABP, DDX27, KPNB1, TFRC,
SRSF2, TXNIP, CISD2, MARCKSL1, EGR1, POLR1G, AKAP12, MYBBP1A, DDX41, VARS1, PLEC, TAF1C, MRTFA, BTG2, SF3A2, RPL18, SMG5, CEBPZ, PRMT5, PER1, TOP2A, MCM4, RUVBL2, INTS1
